Organism: Mus musculus
Source: Gene Ontology annotations
Aspect: biological process
Evidence codes: IBA biological aspect of ancestor; IMP mutant phenotype; ISO sequence orthology; TAS traceable author statement

Genes annotated directly (5):
- Dnm1 (dynamin 1): involved in, ISO
- Dnm3 (dynamin 3): involved in, ISO
- Pclo (piccolo (presynaptic cytomatrix protein)): involved in, ISO
- Plaa (phospholipase A2, activating protein): involved in, IMP PMID:28413018; IBA
- Synj1 (synaptojanin 1): involved in, TAS PMID:23804577

Further genes annotated to more specific terms (12):
Abca13, Ap2m1, Bcl2l1, Dnm1l, Lrrk2, Mff, Nlgn1, Picalm, Ppp3cc, Sh3gl1, Snap91, Tor1a

GO term: positive regulation of synaptic vesicle recycling
Any process that activates or increases the frequency, rate or extent of synaptic vesicle recycling.
Identifier: GO:1903423
Synonyms: up regulation of synaptic vesicle recycling; up-regulation of synaptic vesicle recycling; upregulation of synaptic vesicle recycling
Parent terms: is a positive regulation of transport; is a regulation of synaptic vesicle recycling
Regulates: positively regulates synaptic vesicle recycling
Child terms with annotated genes: positive regulation of synaptic vesicle endocytosis (13)
